# Arterial thrombosis

Organism: Homo sapiens
Source: DisGeNET, all sources
Class: Pathologic Function

Score 0.1 to 0.3 (33):
F7 HIF1A SERPINE1 XDH AKT1 FAS SERPINC1 C4A CALR CBS CCR1 HLA-B IL10 IL12A JAK2 MEFV MPL MYH7 PROS1 PTEN STAT4 THPO TLR4 TP53 KLRC4
FCGR2C SH2B3 PTPN22 ERAP1 TET2 IL23R UBAC2 IL12A-AS1

UMLS: C0151942
